regulation of multicellular organism growth (GO:0040014)
Caenorhabditis elegans, WormEnrichr library GO Biological Process 2018

Set type: genes annotated to a Gene Ontology biological process

Genes (88):
adt-2, bec-1, bir-1, cgt-3, che-2, cnnm-1, daf-11, daf-16, daf-2, daf-4, dbl-1, dpy-1, dpy-11, dpy-18, dpy-2, dpy-30, dpy-5, drag-1, dss-1, eat-2, eat-3, egl-4, eif-2beta, gcy-12, gld-3,
gro-1, hse-5, hst-2, hst-6, inpp-1, kin-29, let-607, let-653, lin-35, lin-59, lon-1, lon-2, lon-3, lon-8, lrp-1, mdt-15, nac-2, nhx-2, nst-1, obr-3, odr-1, pde-2, pept-1, pha-2, phb-1,
phb-2, rad-8, raga-1, rig-6, rnt-1, sam-4, sbp-1, sma-1, sma-10, sma-2, sma-3, sma-4, sma-5, sma-6, sma-9, sop-2, sor-3, spc-1, spd-1, swsn-1, tax-6, tfg-1, tin-10, tin-9.1, tin-9.2,
tsp-12, tsp-14, tsp-21, umps-1, unc-10, unc-104, unc-26, unc-40, unc-44, unc-51, unc-53, unc-64, wdr-23
